# positive regulation of cell cycle checkpoint (GO:1901978)

Organism: Mus musculus
Source: miEAA, GO Annotations indirect mature

microRNAs (2):
mmu-miR-124-3p, mmu-miR-181a-5p
